GO term: diadenosine triphosphate catabolic process
Species: Mus musculus
Database: Gene Ontology annotations
Description: The chemical reactions and pathways resulting in the breakdown of diadenosine triphosphate, a derivative of the nucleoside adenosine with three phosphate groups attached.
Identifier: GO:0015964
Synonyms: diadenosine triphosphate breakdown; diadenosine triphosphate catabolism; diadenosine triphosphate degradation
Parent terms: is a diadenosine polyphosphate catabolic process
Aspect: biological process
Evidence codes: IBA biological aspect of ancestor; ISO sequence orthology; ISS sequence or structural similarity

Genes annotated directly (1):
- Fhit (fragile histidine triad gene): involved in, IBA; ISO; ISS PMID:9671749
